Organism: Homo sapiens
Source: miEAA, NPInter precursor

microRNAs (1):
hsa-mir-99b

microRNA set: PLA2G4F
